# arginine metabolic process

Organism: Candidozyma auris
Source: Gene Ontology annotations
Aspect: biological process
Evidence codes: IEA electronic annotation

The chemical reactions and pathways involving arginine, 2-amino-5-(carbamimidamido)pentanoic acid.

Genes annotated directly: acts upstream of or within, IEA (4):
CJI97_004354 CJI97_005293 B9J08_005210 B9J08_004292

Further genes annotated to more specific terms (8):
B9J08_005539, CJI97_000687, B9J08_003517, CJI97_004770, CJI97_002308, B9J08_004798, CJI97_001846, B9J08_002303

Identifier: GO:0006525
Synonyms: arginine metabolism
Parent terms: is a amino acid metabolic process; is a carboxylic acid metabolic process
Child terms with annotated genes: L-arginine biosynthetic process (8); L-arginine catabolic process (2)
